Organism: Homo sapiens
Source: Enrichr library GO Biological Process 2026
Set type: genes annotated to a Gene Ontology biological process
Resource: http://www.geneontology.org/

Genes (55):
RTCB, RHBDD2, TSLIG1, YOD1, DNAJC10, TMTC4, ASB11, DDIT3, HSPA1A, SERP2, EDEM2, CREBZF, TMBIM4, NFE2L2, BHLHA15, TBL2, PTPN1, VAPB, DERL3, DERL1, CREB3, PARP8, DERL2, QRICH1, AGR2,
HSPA5, MBTPS1, VCP, ATF6, SERP1, CDK5RAP3, HERPUD2, RPAP2, EDEM3, RNF7, CTH, EIF2AK3, ERN2, HERPUD1, MANF, ATF6B, PIAS2, MBTPS2, SELENOS, SIRT1, WFS1, PARP16, PARP6, ERN1, EIF2S1,
CREB3L1, AMFR, XBP1, ERMP1, ATF4

Gene list: Endoplasmic Reticulum Unfolded Protein Response (GO:0030968)
